FLT1 (fms related receptor tyrosine kinase 1)
Homo sapiens, KEA3, PIPs library

Content: binding partners predicted by PIPs

Interacting proteins (189):
INSRR ACVR1B ITGB4 GRIN2B TUBA3D TNFSF12 SRC CD79B NCAM2 CD79A C3 ACP1 CBLB CDC7 CTNND2 EVL PPP1R14A TUBA1B TGFBR1 FYN RPS6KB1 PTPRF SHC2 SH3BP5 CD5
F12 ROCK2 ULBP2 COL18A1 PRKCQ CTNNB1 TIMP2 MTHFD1 THY1 SIRPD SKAP2 CD247 ZAP70 FGFR3 STAT5A TIMP3 SHC3 STAT1 RASA1 GRB2 CASP8 PARD6A NEDD9 EHD4 GNA14
NCAM1 NCK2 IL2RB SLAMF1 AXL HCK CSH2 HLA-A KIT NFKBIA NMT1 INSR CTPS1 VEGFD SYK CDK1 MOS CDK5 IQGAP2 PTPN2 IRS1 MS4A1 GRAP RAF1 CD2AP
KDR CRKL FLT4 PTPRB JAK2 FRS2 ANKK1 MAG WIPF1 GNAI3 CNTN1 GRB10 HNRNPK SHC4 TBXA2R PLAUR CRK PDGFRB NCK1 DOK1 SNX2 STAT5B CTLA4 PLD2 WASL
SOCS1 ITK TRPV4 VAV1 SHC1 CSF2RB SEMA4B PTK2B EPHA4 SH2B3 CHEK2 WAS ADAM15 GMIP EPS15 EPHA8 BCAR1 SASH1 ATR PIK3R2 LCP2 CASP3 PRKCZ MST1R BMX
GNAI1 CLEC14A CD36 TPTE PRKCE SHB SH2D1A PTPRE CNN3 HLA-DRA JAK1 YES1 CSF1R FRS3 PTPRC TEK CNN1 TOM1L1 DOK4 PTPN11 KLK3 WEE1 SFTPA2 PECAM1 SLC4A7
TXK DUSP3 TYK2 GNA11 FERMT2 CSK TYRO3 SH3BP2 SOS1 UACA CDH5 LMO7 TSPAN18 EPHB3 CD44 CBL CAV1 TUBA4A BLNK ATP2A2 KHDRBS1 ITGB3 SH2D2A PDGFRA SYNGAP1
IQGAP1 ARHGAP32 FASLG LYN RET PTPN6 STAT3 CD4 HSP90AA1 CTTN PEA15 SNCA MET JUP
